Organism: Arabidopsis thaliana
Source: Plant Cistrome DAP-seq (O'Malley et al. 2016)
Assay: DAP-seq on PCR-amplified, unmethylated leaf genomic DNA
Peaks: 8531
Target rule: peak summit from 1,000 bp upstream to 200 bp downstream of the gene start

Genes with a peak near their start (2497):
3BETAHSD/D1 5PTase12 AARE ABAP1 ABCA11 ABCA12 ABCA2 ABCA3 ABCA7 ABCA8 ABCB3 ABCC10 ABCC12 ABCC13 ABCC5 ABCD2 ABCG35 ABCG38 ABCG41 ABCG5 ABCI9 ABO6 ABR1 ACLB-2 ACR8
ACS8 ACX5 AGD15 AGD4 AGL101 AGL103 AGL17 AGL50 AGL51 AGL55 AGL78 AGL8 AGL83 AGL86 AGL87 AHL1 AIRP1 AL2 ALA2 AMY1 ANNAT4 ANX2 AOX1C AOX2 APD2
APG10 APG5 APG8A APK2A APPB1 APT1 APTX APX3 APX6 ARA1 ARABIDILLO-1 ARAC5 ARFA1E ARI10 ARI11 ARI12 ARI13 ARI14 ARI16 ARI9 ARK3 ARO1 ARP arpc2b ARV1
ASAT1 ASD2 ASL1 ASN3 ASP4 AT-HSFA5 AT1G01170 AT1G01180 AT1G01390 AT1G01630 AT1G02540 AT1G02550 AT1G02570 AT1G02575 AT1G02650 AT1G02670 AT1G03230 AT1G03440 AT1G03660 AT1G03670 AT1G03730 AT1G03960 AT1G03990 AT1G04090 AT1G04720
AT1G04990 AT1G05085 AT1G05270 AT1G05370 AT1G05615 AT1G05700 AT1G05790 AT1G05990 AT1G06135 AT1G06148 AT1G06923 AT1G07120 AT1G07450 AT1G07460 AT1G07500 AT1G08040 AT1G08180 AT1G08340 AT1G09176 AT1G09300 AT1G09310 AT1G09370 AT1G09460 AT1G09812 AT1G09820
AT1G09870 AT1G09880 AT1G10050 AT1G10090 AT1G10530 AT1G10800 AT1G10810 AT1G11240 AT1G11572 AT1G11684 AT1G11710 AT1G11850 AT1G11860 AT1G12340 AT1G12451 AT1G12460 AT1G12850 AT1G12855 AT1G13160 AT1G13200 AT1G13310 AT1G13380 AT1G13490 AT1G13640 AT1G13920
AT1G14270 AT1G14300 AT1G14310 AT1G14455 AT1G14480 AT1G14970 AT1G15385 AT1G15600 AT1G15860 AT1G16000 AT1G16225 AT1G16705 AT1G16770 AT1G16858 AT1G16860 AT1G17145 AT1G17310 AT1G17430 AT1G17620 AT1G18382 AT1G18390 AT1G18486 AT1G18490 AT1G18960 AT1G18980
AT1G19020 AT1G19040 AT1G19060 AT1G19070 AT1G19170 AT1G19330 AT1G19340 AT1G19390 AT1G19620 AT1G19690 AT1G20100 AT1G20110 AT1G20130 AT1G20240 AT1G20520 AT1G20800 AT1G20940 AT1G21245 AT1G21340 AT1G21470 AT1G21480 AT1G21500 AT1G21528 AT1G21529 AT1G21975
AT1G21990 AT1G22270 AT1G22290 AT1G22420 AT1G22430 AT1G22660 AT1G23040 AT1G23050 AT1G23149 AT1G23150 AT1G23250 AT1G23520 AT1G23530 AT1G23570 AT1G23710 AT1G23910 AT1G24200 AT1G24220 AT1G24420 AT1G24430 AT1G24530 AT1G24580 AT1G24600 AT1G26200 AT1G26390
AT1G26410 AT1G26420 AT1G26650 AT1G26680 AT1G26730 AT1G26800 AT1G26916 AT1G26930 AT1G27000 AT1G27050 AT1G27260 AT1G27270 AT1G27890 AT1G28260 AT1G28280 AT1G28610 AT1G28690 AT1G28700 AT1G29020 AT1G29025 AT1G29100 AT1G29200 AT1G29210 AT1G29240 AT1G29465
AT1G29520 AT1G29570 AT1G29580 AT1G29720 AT1G30090 AT1G30350 AT1G30670 AT1G30755 AT1G30757 AT1G30910 AT1G31370 AT1G31520 AT1G31550 AT1G31670 AT1G31720 AT1G31875 AT1G31935 AT1G31960 AT1G32160 AT1G32250 AT1G32430 AT1G32470 AT1G32860 AT1G32910 AT1G32920
AT1G32930 AT1G33010 AT1G33230 AT1G33290 AT1G33500 AT1G33530 AT1G33670 AT1G33710 AT1G33925 AT1G34070 AT1G34110 AT1G34270 AT1G34480 AT1G34490 AT1G34570 AT1G34575 AT1G34580 AT1G35330 AT1G35350 AT1G35420 AT1G35545 AT1G36070 AT1G36925 AT1G38790 AT1G42120
AT1G42980 AT1G43005 AT1G43010 AT1G43630 AT1G44180 AT1G45545 AT1G45688 AT1G46840 AT1G46912 AT1G46984 AT1G47280 AT1G47390 AT1G47885 AT1G48400 AT1G48510 AT1G48610 AT1G48640 AT1G48830 AT1G48840 AT1G48870 AT1G48970 AT1G49010 AT1G49110 AT1G49390 AT1G49580
AT1G49740 AT1G49800 AT1G49900 AT1G50070 AT1G50080 AT1G50100 AT1G50220 AT1G50470 AT1G50575 AT1G50580 AT1G50680 AT1G50690 AT1G50870 AT1G50890 AT1G50970 AT1G51130 AT1G51355 AT1G51410 AT1G51915 AT1G51920 AT1G52325 AT1G52330 AT1G52450 AT1G52490 AT1G52855
AT1G53070 AT1G53550 AT1G53625 AT1G53640 AT1G53660 AT1G53705 AT1G53815 AT1G53820 AT1G53930 AT1G54220 AT1G55045 AT1G55760 AT1G55830 AT1G55930 AT1G56045 AT1G56060 AT1G56310 AT1G56400 AT1G57565 AT1G57690 AT1G57720 AT1G58060 AT1G58070 AT1G58090 AT1G58120
AT1G58122 AT1G58245 AT1G58602 AT1G59453 AT1G60080 AT1G60505 AT1G60570 AT1G60640 AT1G60680 AT1G60700 AT1G60750 AT1G61360 AT1G61400 AT1G61420 AT1G61500 AT1G61710 AT1G61740 AT1G61795 AT1G61880 AT1G62130 AT1G62170 AT1G62520 AT1G62690 AT1G62820 AT1G62981
AT1G63100 AT1G63190 AT1G63205 AT1G63206 AT1G63340 AT1G63530 AT1G63535 AT1G63570 AT1G63855 AT1G64010 AT1G64020 AT1G64100 AT1G64107 AT1G64195 AT1G64320 AT1G64360 AT1G64563 AT1G64600 AT1G64625 AT1G64680 AT1G64910 AT1G65120 AT1G65130 AT1G65140 AT1G65150
AT1G65160 AT1G65170 AT1G65570 AT1G66130 AT1G66220 AT1G66360 AT1G66420 AT1G66430 AT1G66660 AT1G66810 AT1G66900 AT1G66920 AT1G66940 AT1G67000 AT1G67020 AT1G67238 AT1G67410 AT1G67520 AT1G67820 AT1G67855 AT1G68240 AT1G68470 AT1G69252 AT1G69430 AT1G69470
AT1G69480 AT1G69523 AT1G69550 AT1G69680 AT1G69730 AT1G69790 AT1G69890 AT1G69990 AT1G70110 AT1G70120 AT1G70420 AT1G70470 AT1G70630 AT1G70960 AT1G71140 AT1G71780 AT1G71940 AT1G72620 AT1G72645 AT1G72760 AT1G73340 AT1G73875 AT1G74010 AT1G74360 AT1G74770
AT1G74780 AT1G74870 AT1G74910 AT1G75260 AT1G75290 AT1G75600 AT1G75860 AT1G75870 AT1G76110 AT1G76200 AT1G76360 AT1G76580 AT1G76630 AT1G76770 AT1G76780 AT1G76892 AT1G77150 AT1G77220 AT1G77340 AT1G77350 AT1G77420 AT1G77570 AT1G77770 AT1G77890 AT1G77930
AT1G77932 AT1G78480 AT1G78520 AT1G78620 AT1G78720 AT1G78820 AT1G78940 AT1G78990 AT1G79030 AT1G79190 AT1G79240 AT1G79470 AT1G79480 AT1G79570 AT1G79620 AT1G79640 AT1G80245 AT1G80450 AT1G80470 AT1G80620 AT2G01010 AT2G01023 AT2G01300 AT2G01370 AT2G02660
AT2G02890 AT2G02900 AT2G02960 AT2G02970 AT2G03010 AT2G03250 AT2G03460 AT2G03565 AT2G03630 AT2G04039 AT2G04045 AT2G04050 AT2G04070 AT2G05320 AT2G05430 AT2G05910 AT2G07200 AT2G09970 AT2G09990 AT2G10260 AT2G10340 AT2G10450 AT2G11778 AT2G12475 AT2G15130
AT2G15300 AT2G15325 AT2G15500 AT2G15640 AT2G15740 AT2G15880 AT2G16019 AT2G16020 AT2G16360 AT2G16405 AT2G16450 AT2G17670 AT2G17695 AT2G17710 AT2G17740 AT2G17760 AT2G18180 AT2G18190 AT2G18193 AT2G18196 AT2G18330 AT2G18720 AT2G18721 AT2G18860 AT2G19090
AT2G19290 AT2G19310 AT2G19410 AT2G19460 AT2G19750 AT2G20030 AT2G20360 AT2G20362 AT2G20720 AT2G20760 AT2G20790 AT2G21080 AT2G21210 AT2G21220 AT2G21440 AT2G21480 AT2G21500 AT2G21510 AT2G21550 AT2G21640 AT2G21670 AT2G21680 AT2G21760 AT2G21780 AT2G21980
AT2G22200 AT2G22201 AT2G22270 AT2G23270 AT2G23400 AT2G23830 AT2G23834 AT2G23945 AT2G24370 AT2G24380 AT2G24390 AT2G24410 AT2G24513 AT2G25050 AT2G25052 AT2G25360 AT2G25500 AT2G25510 AT2G26440 AT2G26490 AT2G26850 AT2G27060 AT2G27130 AT2G27410 AT2G27460
AT2G27505 AT2G27520 AT2G28080 AT2G28270 AT2G28507 AT2G28570 AT2G28710 AT2G28720 AT2G28960 AT2G28970 AT2G29040 AT2G29220 AT2G29250 AT2G29300 AT2G29360 AT2G29452 AT2G29790 AT2G29800 AT2G29820 AT2G29870 AT2G30430 AT2G30540 AT2G30660 AT2G30942 AT2G31130
AT2G31410 AT2G31700 AT2G31725 AT2G31862 AT2G32050 AT2G32179 AT2G32235 AT2G32295 AT2G32320 AT2G32520 AT2G32600 AT2G32820 AT2G32880 AT2G33090 AT2G33300 AT2G33796 AT2G33855 AT2G34010 AT2G34030 AT2G34170 AT2G34300 AT2G34380 AT2G34530 AT2G34540 AT2G34580
AT2G34890 AT2G35410 AT2G35420 AT2G35430 AT2G35470 AT2G35480 AT2G35900 AT2G35945 AT2G36355 AT2G37070 AT2G37470 AT2G37660 AT2G37840 AT2G37910 AT2G38150 AT2G38350 AT2G38500 AT2G38790 AT2G38800 AT2G38920 AT2G39960 AT2G40130 AT2G40390 AT2G40450 AT2G40765
AT2G40815 AT2G40860 AT2G40910 AT2G41150 AT2G41415 AT2G41475 AT2G41590 AT2G41600 AT2G41770 AT2G41780 AT2G41910 AT2G41950 AT2G42300 AT2G42320 AT2G42450 AT2G42470 AT2G42480 AT2G42485 AT2G42750 AT2G43160 AT2G43230 AT2G43261 AT2G43340 AT2G43700 AT2G43730
AT2G43890 AT2G43930 AT2G44070 AT2G44090 AT2G44130 AT2G44360 AT2G44390 AT2G44400 AT2G44600 AT2G44730 AT2G44735 AT2G44760 AT2G44930 AT2G45040 AT2G45406 AT2G45530 AT2G45750 AT2G46170 AT2G46308 AT2G46600 AT2G46810 AT2G46995 AT2G47890 AT2G48075 AT3G01060
AT3G01085 AT3G01190 AT3G01202 AT3G01313 AT3G01316 AT3G01327 AT3G01620 AT3G01961 AT3G02100 AT3G02390 AT3G02590 AT3G02670 AT3G02700 AT3G02710 AT3G03170 AT3G03510 AT3G03770 AT3G03870 AT3G03930 AT3G04150 AT3G04200 AT3G04270 AT3G04350 AT3G04545 AT3G04550
AT3G04590 AT3G04600 AT3G04660 AT3G05150 AT3G05327 AT3G05350 AT3G05570 AT3G05741 AT3G05810 AT3G05905 AT3G05910 AT3G05950 AT3G06035 AT3G06210 AT3G06220 AT3G06460 AT3G06640 AT3G06750 AT3G06880 AT3G06890 AT3G06920 AT3G07570 AT3G07820 AT3G07830 AT3G08520
AT3G08600 AT3G08670 AT3G08943 AT3G08947 AT3G09160 AT3G09320 AT3G09540 AT3G09550 AT3G09950 AT3G09970 AT3G10320 AT3G10350 AT3G10580 AT3G10585 AT3G10590 AT3G10680 AT3G10880 AT3G10986 AT3G11130 AT3G11280 AT3G11285 AT3G11350 AT3G11385 AT3G11415 AT3G11560
AT3G11600 AT3G11770 AT3G11773 AT3G12190 AT3G12502 AT3G12540 AT3G12775 AT3G12850 AT3G12860 AT3G12950 AT3G13010 AT3G13020 AT3G13160 AT3G13500 AT3G13800 AT3G13857 AT3G13930 AT3G14170 AT3G14240 AT3G14395 AT3G14520 AT3G14855 AT3G14970 AT3G15040 AT3G15111
AT3G15290 AT3G15770 AT3G15860 AT3G16210 AT3G16350 AT3G16510 AT3G16670 AT3G16680 AT3G16880 AT3G16930 AT3G17530 AT3G17680 AT3G18170 AT3G18180 AT3G18620 AT3G18670 AT3G18680 AT3G18957 AT3G18960 AT3G19230 AT3G19235 AT3G19240 AT3G19320 AT3G19330 AT3G19430
AT3G19530 AT3G19610 AT3G19615 AT3G19620 AT3G19790 AT3G20170 AT3G20200 AT3G20220 AT3G20380 AT3G20460 AT3G20510 AT3G20680 AT3G20850 AT3G20978 AT3G21000 AT3G21130 AT3G21210 AT3G21310 AT3G21338 AT3G21570 AT3G21680 AT3G21781 AT3G21790 AT3G22030 AT3G22160
AT3G22350 AT3G22440 AT3G22570 AT3G22720 AT3G22770 AT3G22850 AT3G23175 AT3G23245 AT3G23270 AT3G23325 AT3G23760 AT3G23770 AT3G23840 AT3G24210 AT3G24250 AT3G24255 AT3G24260 AT3G24570 AT3G24580 AT3G25550 AT3G25590 AT3G26010 AT3G26140 AT3G26340 AT3G26430
AT3G26880 AT3G26910 AT3G27030 AT3G27050 AT3G27630 AT3G27640 AT3G27680 AT3G27770 AT3G27865 AT3G27870 AT3G27900 AT3G28510 AT3G28570 AT3G28610 AT3G29300 AT3G29431 AT3G29760 AT3G29970 AT3G30705 AT3G30805 AT3G42180 AT3G43250 AT3G43430 AT3G43431 AT3G43623
AT3G43750 AT3G43890 AT3G43940 AT3G43950 AT3G44006 AT3G44400 AT3G44510 AT3G44590 AT3G44760 AT3G44765 AT3G44780 AT3G45040 AT3G45070 AT3G45210 AT3G45252 AT3G45330 AT3G45390 AT3G45500 AT3G45510 AT3G45540 AT3G45670 AT3G45760 AT3G45820 AT3G45830 AT3G45880
AT3G45965 AT3G46050 AT3G46260 AT3G46600 AT3G46690 AT3G46720 AT3G46760 AT3G46800 AT3G46870 AT3G46890 AT3G46901 AT3G47080 AT3G47180 AT3G47400 AT3G47540 AT3G47610 AT3G47650 AT3G48020 AT3G48209 AT3G48210 AT3G48275 AT3G48400 AT3G48450 AT3G48510 AT3G48840
AT3G49051 AT3G49055 AT3G49150 AT3G49190 AT3G49300 AT3G49305 AT3G49320 AT3G49330 AT3G49730 AT3G49970 AT3G50190 AT3G50280 AT3G50290 AT3G50400 AT3G50610 AT3G50620 AT3G50695 AT3G50910 AT3G50990 AT3G51110 AT3G51190 AT3G51220 AT3G51265 AT3G51270 AT3G51320
AT3G51325 AT3G51360 AT3G51632 AT3G52260 AT3G52302 AT3G52320 AT3G52330 AT3G52345 AT3G52350 AT3G52510 AT3G52700 AT3G53010 AT3G53040 AT3G53170 AT3G53190 AT3G53250 AT3G53320 AT3G53490 AT3G53550 AT3G53810 AT3G54000 AT3G54040 AT3G54130 AT3G54290 AT3G54520
AT3G55050 AT3G55160 AT3G55190 AT3G55490 AT3G55550 AT3G55920 AT3G56050 AT3G56230 AT3G56350 AT3G56360 AT3G56410 AT3G56430 AT3G56510 AT3G56540 AT3G57460 AT3G57640 AT3G57680 AT3G57790 AT3G57800 AT3G57900 AT3G57950 AT3G57958 AT3G57960 AT3G58020 AT3G58220
AT3G58250 AT3G58330 AT3G58340 AT3G58360 AT3G58400 AT3G58410 AT3G58420 AT3G59080 AT3G59110 AT3G59160 AT3G59250 AT3G59260 AT3G59270 AT3G59460 AT3G59840 AT3G60050 AT3G60110 AT3G60328 AT3G60380 AT3G60410 AT3G60560 AT3G60760 AT3G61035 AT3G61111 AT3G61300
AT3G61610 AT3G61720 AT3G61750 AT3G61755 AT3G61790 AT3G61950 AT3G62010 AT3G62040 AT3G62050 AT3G62790 AT3G63290 AT3G63320 AT3G63360 AT4G00467 AT4G00610 AT4G00780 AT4G00893 AT4G00975 AT4G01130 AT4G01230 AT4G01535 AT4G01760 AT4G01895 AT4G01990 AT4G02170
AT4G02230 AT4G02325 AT4G02850 AT4G02870 AT4G03200 AT4G03285 AT4G03290 AT4G03450 AT4G03470 AT4G03590 AT4G03620 AT4G03630 AT4G04090 AT4G04370 AT4G04404 AT4G04690 AT4G04972 AT4G04980 AT4G05240 AT4G05260 AT4G05310 AT4G05380 AT4G05430 AT4G05494 AT4G05540
AT4G07932 AT4G07950 AT4G08351 AT4G08360 AT4G09090 AT4G09100 AT4G09120 AT4G09130 AT4G09300 AT4G09440 AT4G09649 AT4G09940 AT4G09970 AT4G10507 AT4G10596 AT4G10820 AT4G10925 AT4G11175 AT4G11580 AT4G11590 AT4G11680 AT4G11690 AT4G11700 AT4G11910 AT4G12115
AT4G12170 AT4G12190 AT4G12731 AT4G12735 AT4G12750 AT4G12760 AT4G12820 AT4G13440 AT4G13500 AT4G13505 AT4G13540 AT4G13680 AT4G13710 AT4G13820 AT4G13840 AT4G14100 AT4G14190 AT4G14615 AT4G15040 AT4G15545 AT4G16030 AT4G16050 AT4G16095 AT4G16230 AT4G16490
AT4G16720 AT4G16830 AT4G16930 AT4G17210 AT4G17260 AT4G17560 AT4G17713 AT4G17780 AT4G17900 AT4G17990 AT4G18080 AT4G18090 AT4G18100 AT4G18490 AT4G19360 AT4G19460 AT4G19820 AT4G20095 AT4G20100 AT4G20250 AT4G20860 AT4G21240 AT4G21250 AT4G21260 AT4G21366
AT4G21700 AT4G22265 AT4G22305 AT4G22310 AT4G22320 AT4G22485 AT4G22592 AT4G22754 AT4G22758 AT4G22940 AT4G22960 AT4G23510 AT4G23900 AT4G24170 AT4G24265 AT4G25180 AT4G25690 AT4G25692 AT4G25740 AT4G26170 AT4G26582 AT4G26950 AT4G26965 AT4G27585 AT4G28005
AT4G28020 AT4G28140 AT4G28150 AT4G28160 AT4G28430 AT4G28440 AT4G28770 AT4G28775 AT4G29710 AT4G29905 AT4G30030 AT4G30040 AT4G30050 AT4G30310 AT4G30872 AT4G31000 AT4G31030 AT4G31070 AT4G31170 AT4G31240 AT4G31248 AT4G31250 AT4G31265 AT4G31620 AT4G32080
AT4G32140 AT4G32342 AT4G32350 AT4G32785 AT4G32790 AT4G32820 AT4G32924 AT4G32930 AT4G33150 AT4G33170 AT4G33490 AT4G33560 AT4G33780 AT4G33900 AT4G34170 AT4G34215 AT4G34220 AT4G34780 AT4G34930 AT4G35220 AT4G35380 AT4G35500 AT4G35510 AT4G35589 AT4G35655
AT4G35810 AT4G35905 AT4G36010 AT4G36180 AT4G36190 AT4G36390 AT4G36420 AT4G36560 AT4G36610 AT4G36680 AT4G36808 AT4G37170 AT4G37175 AT4G37409 AT4G37445 AT4G37710 AT4G37820 AT4G37860 AT4G38350 AT4G38552 AT4G38560 AT4G38870 AT4G39110 AT4G39290 AT4G39300
AT4G39345 AT4G39530 AT4G40085 AT5G01030 AT5G01070 AT5G01120 AT5G01140 AT5G01460 AT5G01790 AT5G01800 AT5G02000 AT5G02140 AT5G02170 AT5G02385 AT5G03450 AT5G03452 AT5G03668 AT5G03900 AT5G03990 AT5G04000 AT5G04250 AT5G04267 AT5G04386 AT5G04830 AT5G05230
AT5G05370 AT5G05430 AT5G05750 AT5G05820 AT5G05880 AT5G05910 AT5G05945 AT5G06010 AT5G06610 AT5G06750 AT5G06790 AT5G07090 AT5G07135 AT5G07600 AT5G07810 AT5G08250 AT5G08340 AT5G08560 AT5G09270 AT5G09280 AT5G09290 AT5G09560 AT5G09770 AT5G09820 AT5G09840
AT5G09850 AT5G09995 AT5G10210 AT5G10580 AT5G10620 AT5G10660 AT5G10730 AT5G10760 AT5G10770 AT5G11325 AT5G11560 AT5G11830 AT5G11840 AT5G11990 AT5G12043 AT5G12050 AT5G12236 AT5G12300 AT5G13210 AT5G13340 AT5G13350 AT5G14011 AT5G14460 AT5G14510 AT5G14520
AT5G14700 AT5G14900 AT5G14990 AT5G15110 AT5G15520 AT5G15690 AT5G15750 AT5G16090 AT5G16420 AT5G16730 AT5G17090 AT5G17130 AT5G17470 AT5G17730 AT5G17830 AT5G17847 AT5G17850 AT5G17980 AT5G18090 AT5G18220 AT5G18780 AT5G18800 AT5G18850 AT5G18970 AT5G19060
AT5G19070 AT5G19473 AT5G19580 AT5G19880 AT5G20260 AT5G20310 AT5G20440 AT5G20970 AT5G21080 AT5G21900 AT5G22160 AT5G22660 AT5G23280 AT5G23390 AT5G23535 AT5G24000 AT5G24010 AT5G24080 AT5G24180 AT5G24390 AT5G24570 AT5G24790 AT5G24870 AT5G24879 AT5G24880
AT5G24940 AT5G25050 AT5G25102 AT5G25330 AT5G25340 AT5G25470 AT5G25560 AT5G25840 AT5G25930 AT5G26100 AT5G26114 AT5G26130 AT5G26190 AT5G26300 AT5G26330 AT5G26610 AT5G26740 AT5G27010 AT5G27220 AT5G27230 AT5G27390 AT5G27850 AT5G28010 AT5G28210 AT5G28320
AT5G28620 AT5G29210 AT5G31412 AT5G33370 AT5G35050 AT5G35370 AT5G35375 AT5G35450 AT5G35580 AT5G35631 AT5G35640 AT5G35950 AT5G36190 AT5G36228 AT5G36260 AT5G37050 AT5G37140 AT5G37160 AT5G37220 AT5G37320 AT5G37540 AT5G38000 AT5G38570 AT5G38610 AT5G38850
AT5G38905 AT5G39230 AT5G39380 AT5G39390 AT5G39480 AT5G39940 AT5G40275 AT5G40400 AT5G40470 AT5G40880 AT5G41100 AT5G41320 AT5G41330 AT5G41540 AT5G41550 AT5G41750 AT5G41765 AT5G41774 AT5G41780 AT5G42010 AT5G42053 AT5G42203 AT5G42223 AT5G42410 AT5G42490
AT5G42850 AT5G43020 AT5G43390 AT5G43520 AT5G43790 AT5G44300 AT5G44360 AT5G44390 AT5G44400 AT5G44550 AT5G44562 AT5G44950 AT5G44960 AT5G44970 AT5G44990 AT5G45020 AT5G45113 AT5G45320 AT5G45440 AT5G45540 AT5G45630 AT5G46105 AT5G46460 AT5G46510 AT5G46520
AT5G47306 AT5G47440 AT5G48385 AT5G48510 AT5G48680 AT5G48690 AT5G48710 AT5G48730 AT5G48900 AT5G49280 AT5G49350 AT5G49470 AT5G49640 AT5G49780 AT5G49900 AT5G51110 AT5G51180 AT5G51260 AT5G51360 AT5G51812 AT5G51830 AT5G51840 AT5G52270 AT5G52330 AT5G52420
AT5G52480 AT5G52490 AT5G52547 AT5G52780 AT5G53100 AT5G53144 AT5G53380 AT5G53451 AT5G53490 AT5G53592 AT5G53635 AT5G53650 AT5G53680 AT5G53960 AT5G54062 AT5G54100 AT5G54130 AT5G54365 AT5G54370 AT5G54375 AT5G54410 AT5G54420 AT5G54820 AT5G54865 AT5G54870
AT5G54930 AT5G54940 AT5G55150 AT5G55330 AT5G55350 AT5G55400 AT5G55450 AT5G55980 AT5G56400 AT5G56520 AT5G56560 AT5G56690 AT5G56790 AT5G56820 AT5G57270 AT5G57345 AT5G57410 AT5G57570 AT5G57640 AT5G57760 AT5G57820 AT5G57887 AT5G57960 AT5G57970 AT5G58412
AT5G59050 AT5G59055 AT5G59250 AT5G59480 AT5G60060 AT5G60070 AT5G60080 AT5G60310 AT5G60520 AT5G60570 AT5G60610 AT5G60650 AT5G60710 AT5G61110 AT5G61360 AT5G61510 AT5G61590 AT5G62420 AT5G62560 AT5G62840 AT5G62860 AT5G62865 AT5G62970 AT5G63020 AT5G64010
AT5G64030 AT5G64220 AT5G64230 AT5G64450 AT5G64500 AT5G64780 AT5G64855 AT5G64980 AT5G65030 AT5G65130 AT5G65274 AT5G65305 AT5G66070 AT5G66080 AT5G66390 AT5G66540 AT5G66820 AT5G67040 AT5G67220 AT5G67340 AT5G67385 AT5G67410 AT5G67540 AT5G67640 AT5MAT
ATBRXL2 ATG2 AtIPCS2 ATK3 AtkdsA1 ATL1F ATL43 ATL63 ATLIG4 ATOEP16-4 ATPMEPCRC ATPMEPCRD ATRER1C1 ATRZ-1A AtRZ-1b ATSRL1 AtVEX1 AUR1 AUR3 BAG2 BAM3 BAM6 BAP2 BASL BBX10
BCA5 BCCP2 BCS1 BG3 BG5 BGAL16 BGAL9 BGLU46 BGLU5 BHLH101 bHLH39 BI1 BIG BIGYIN BIP3 BLH11 BLH5 BOR5 BPC1 BPS3 BRG3 BRH1 BUB3.2 bZIP42 bZIP75
C/VIF1 CA2 CAB2 CAB3 CalS7 CAP1 CASP CASP5 CAT4 CAT9 CAX1 CAX6 CB5-C CBF2 CCD8 CCL CDC25 CDKC;1 CDKD1;1 CEN2 CER7 CERK1 CES101 CESA9 ChiC
CHLM CID4 CIP1 CIPK13 CIPK19 CIPK21 ckl12 CKL6 CKS CLE1 CLE10 CLE11 CLE16 CLE22 CLE41 CLE9 CLL1 CML42 CNGC15 CNGC16 CNGC19 CNGC7 COBL10 COBL7 cpHsc70-2
CPK1 CPK24 CPK25 CPK5 Cpn60beta2 cPT9 CRD1 CRF5 CRF7 CRF8 CRK12 CRK13 CRK14 CRK16 CRK23 CRK27 CRK30 CRK36 CRK8 CRL CRR28 CRR6 CRT1b CSI1 CSLB01
CSLB02 CSLB03 CSLD2 CSLG1 CSN5A CTL2 CUL3B CXE18 CYC1BAT CYCD7;1 CYL1 CYP702A3 CYP704B1 CYP705A30 CYP706A7 CYP707A2 CYP718 CYP71A25 CYP71B34 CYP71B38 CYP76C2 CYP76C4 CYP76G1 CYP83B1 CYP86C1
CYP86C2 CYP86C3 CYP86C4 CYP88A3 CYP89A9 CYP96A1 CYP96A11 CYP96A14P CYP96A15 CYP96A2 CYP96A4 CYP96A5 CYSA CYSB D2HGDH DAW1 DAZ2 DBE1 DBR1 DCAF1 DCL4 DEG3 DEG9 DFD DGK1
DGS1 DIN9 DIS1 DJ1A DL1D DLAH DMP7 DPB DPD1 DRH1 DRL1 DRP3A DRP4A DSK2 DSS1(V) DUO3 DYW1 E13L3 EB1C EBS3 EC1.2 EC1.3 ECA3 ECT2 EDA1
EDA24 EDA35 EDA36 EIF4A1 EIR1 ELC-Like EM1 EMB1241 emb1473 EMB2217 EMB2423 emb2731 emb2742 EMB2758 EMB2785 EMB3006 EMB3111 ENDO5 ENO1 ENODL14 ENODL16 ENODL4 ENODL9 EPR1 ERA1
ERF12 ERH3 ERL1 ESL1 ESP ETFQO EXO70H1 EXO70H6 EXPA10 EXPA11 EXPA12 EXPB2 FAB1B FAD5 FAR7 FBH4 FBP FD4 FDM3 FH3 FHA2 FIP2 FIS2 FKBP13 FLA15
FLA17 FLS5 FRA1 FSD3 ftsh10 FUT2 G18F G3Pp2 G3Pp3 GA2OX2 GA2OX8 GAD5 GAE3 GASA2 GATA23 GATA5 GCD1 GCL2 GER1 GEX1 GEX3 GFAT GGH3 GGPS2 GH9B16
GLIP1 GLR2.4 GLR2.8 GLTP1 GLX2-4 GLYI8 GNA1 GNL1 GNL2 GPAT5 GPAT6 GPK1 GPX2 GRH1 GRP5 GRP9 GRXC1 GRXS13 GSNAP GSTF12 GSTF4 GSTF7 GSTU2 GSTU25 GTC2
GTE3 GUT2 GXM2 GXM3 HA8 HAC2 HB-7 HB2 HB23 HB30 HCEF1 HDA2 HDA9 HDG7 HEMA2 HEMA3 HEMB1 hemf2 HGO HIK HIR1 HIR2 HMA2 HMA5 HMGB3
HMT-1 HMT3 HOG1 HOS3-1 HSBP HSFA3 HSFB4 HSL1 HSP18.2 HT1 HVA22A HWS IAA18 IAA20 IAA31 ICE1 ICK1 ICL IDA IDH-IV IDL3 ILL5 ILR1 ILR2 IMPA-1
IMPA-5 iPGAM2 IPT2 IQD10 IQD13 IQD19 IQD30 IQD5 IREG1 IRX14 IRX14-L IRX15 IRX6 J20 KAC2 KEU KINESIN-13A KLCR3 KPL KRP6 KT1 LACS8 LBD15 LCB1 LCR2
LCR38 LCR55 LDL1 LEA3 LHCB2.3 LigB LIL3:2 LIN2 LOS2 LPLAT2 LpxD1 LRX1 LSH4 LUL2 MAM1 MAP1B MAP2B MAP65-2 MAP65-8 MAP65-9 MAP70-5 MAPKKK14 MBR1 MC6 MEB1
MEE48 MEF18 MEF22 MES15 MES6 MGD1 MGP4 MHK MIF3 MIOX2 MIR156h MIR159a MIR166a MIR172d MIR2111b MIR399c MIR416 MIR822 MIR847 MIR850 MIR853 MIR863 MKK3 MKK8 ML3
MLO13 MLO14 MLP168 MMH-1 MO1 MOL1 MOS2 MPK1 MPK20 MS2 MSH1 MTM1 MUB6 MUR3 MYB120 MYB14 MYB16 MYB40 MYB46 MYB49 MYB57 MYB76 MYB83 NAC006 NAC010
NAC011 NAC023 NAC024 NAC041 NAC042 NAC050 NAC052 NAC053 NAC057 NAC073 NAC083 NAC088 NAC094 NAC095 NAC096 NACA5 NAP1;4 NAP7 NAPRT1 NAT7 NAT8 NBP35 NCED9 NDB3 NDP1
Nek7 NFU5 NHL25 NIK2 NIMIN1 NIP1 NLP1 NPR3 NRAMP2 NRAMP6 NRPB1 NRPD1A NSP3 NTL NTL8 NTL9 NTMC2T6.1 NTRC NUC-L2 OBE2 OFP17 OFP3 OFP4 OPR1 OPR3
OPT5 OTP86 OVA5 OZF2 PAC PAH2 PAP1 PAP17 PBB1 PBB2 PCAP1 PCN PDE247 PDF1.4 PDK1 PDLP7 PDLP8 PDX1.2 PER64 PERK4 PEX11D PFK6 PFT1 PGLP2 PGSIP1
PHB4 PHE1 PHOT1 PIMT1 PIR121 PIRL6 PIS1 PKS1 PKS2 PKT4 PLA2-GAMMA PLL5 PLT2 PMT1 POLGAMMA1 Pol{lambda} POP2 PP2-A2 PP2-B10 PP2C5 PPa3 PPa5 PPC3 PPD5 PPR336
PRA1.A1 PRA1.B3 PRA1.B4 PRA7 PRA8 PRK5 PRMT10 PRMT6 PRN PRPL11 PSAE-1 PSAH2 PSB28 PSF2 PTAC16 PTAC3 PTEN1 PUB15 PUM19 PUM22 PUP1 PUP16 PUP6 PWD PYL6
RAB28 RABB1a RABE1b RABE1e RABG3B RABG3d RAD5 RALFL15 RALFL19 RALFL20 RALFL24 RALFL5 RAP2.4 RBL RBL4 RBOHB RBR1 RCAR3 RCI2A RDUF1 REM22 RFC1 RGLG4 RGP3 RGS1
RGTA2 RHB1A RHS14 RHS19 RIC5 RID2 RIN1 RING1 RK3 RKD4 RLP20 RLP21 RLP23 RLP24 RLP30 RLP47 RLP55 RLP7 ROP1 ROPGAP3 ROPGEF10 ROPGEF5 ROT3 RPB5E RPD1
RPK2 RPL18 RPL24A RPS14 RPS5 RPT5B RR16 RR17 RR18 RR20 RRA3 RTFL11 RTFL9 RTM2 RTM3 RUG3 RUXF RWA1 SAG21 SAL2 SAMBA SARA1A SAUR20 SBT1.3 SCE1
SCL21 SCPL15 SCPL27 scpl28 SCPL7 SCRL23 SCRL27 SDG38 SDH1-2 SEC15A SEC1B SERAT2;1 SETH1 SFH12 SGB1 SHH1 SHM4 SIP1 SIS3 SIZ1 SK13 SK15 SK19 SK21 SK6
SKIP1 SKIP5 sks10 sks8 SLK2 SMAP2 SMB SMP1 SNL1 SNRK2.5 SPA4 SPDS3 SPK1 SPL5 SPP1 SPP2 SPPL5 SPS2F SQS2 SR1 SRC2 SRF4 SRP2 SS3 SSL1
ST2A ST4C STN1 STP14 STP6 SUC9 SUMM2 SUT2 SVL4 SYP52 SYP61 SYTD TAS1C TAS3 TBL14 TBL19 TBL3 TBL33 TBL43 TCX2 TES TET14 TGA1 TGA6 TGA9
THFS THH1 THO1 Tic20-IV TIFY8 TIM TIM50 TIM8 TLP3 Toc90 TON1A TOP1BETA TOPP9 TPL TPP2 TPPG TPPH TPR12 TPR8 TPS02 TPS9 TPX2 TRFL4 TRIP-1 TRM27
TRM30 TRP1 TRXF2 TSO1 TT1 TY1 U1A U2.2 U6-26 U6-29 UBC29 UGD1 UGD2 UGE2 UGE3 UGT73C6 UGT74B1 UGT76C1 UGT76D1 UGT85A1 UGT87A2 ULI3 UMAMIT16-psi UMAMIT28 UMAMIT30
UMAMIT36 UNE1 UNE2 UNE9 UPL5 UPS1 URH2 UTR2 UXS3 VAP27-1 VATG3 VGDH2 VOZ2 VPS24.1 VRN5 VSR5 VSR7 WAK2 WAK3 WAK5 WAKL5 WHY1 WIH3 WIT2 WNK5
WOX10 WRKY11 WRKY17 WRKY9 XCP2 XLG2 XRCC3 XSP1 XTH10 XTH13 XTH16 XTH19 XYLT YKT61 YSL2 YSL3 YUC7 YUC8 ZAT11 ZFP11 ZPR3 ZYP1a

Regulon: NAC071 binding targets
Family: NAC
Product: NAC domain containing protein 71
GEO sample: GSM1925561
